microRNA: mmu-miR-6238
Species: Mus musculus
Database: DIANA-TarBase v9

Targets supported by HITS-CLIP (2):
Wasl, Xndc1

Targets supported by qCLASH (1):
Sox12
